positive regulation of cell proliferation in bone marrow (GO:0071864)
Homo sapiens, miEAA, GO Annotations indirect mature

microRNAs (162):
hsa-miR-6878-5p, hsa-miR-3688-3p, hsa-miR-627-3p, hsa-miR-33b-3p, hsa-miR-19a-5p, hsa-miR-107, hsa-miR-506-5p, hsa-miR-1245b-3p, hsa-miR-3662, hsa-miR-6502-3p, hsa-miR-6847-5p, hsa-miR-4445-5p, hsa-miR-633, hsa-miR-1244, hsa-miR-490-3p, hsa-miR-326, hsa-miR-194-5p, hsa-miR-449a, hsa-miR-96-5p, hsa-miR-543, hsa-miR-452-5p, hsa-miR-17-5p, hsa-miR-142-3p, hsa-miR-193b-3p, hsa-let-7f-5p,
hsa-miR-3191-5p, hsa-miR-3119, hsa-miR-6857-5p, hsa-miR-490-5p, hsa-miR-4720-3p, hsa-miR-181a-5p, hsa-miR-124-3p, hsa-let-7i-5p, hsa-miR-4450, hsa-miR-485-5p, hsa-miR-518c-5p, hsa-miR-591, hsa-miR-181d-5p, hsa-miR-106b-5p, hsa-let-7c-5p, hsa-miR-29b-3p, hsa-miR-6885-3p, hsa-miR-196b-5p, hsa-miR-4727-3p, hsa-let-7g-5p, hsa-miR-363-3p, hsa-miR-185-5p, hsa-miR-9-5p, hsa-miR-3529-3p, hsa-miR-508-3p,
hsa-miR-1297, hsa-miR-335-3p, hsa-miR-25-3p, hsa-miR-182-5p, hsa-miR-4458, hsa-let-7b-5p, hsa-miR-548o-3p, hsa-miR-219a-5p, hsa-miR-6764-3p, hsa-let-7g-3p, hsa-miR-3140-3p, hsa-miR-34a-5p, hsa-miR-145-5p, hsa-miR-188-5p, hsa-miR-4738-3p, hsa-miR-548ar-3p, hsa-miR-892c-5p, hsa-miR-33a-5p, hsa-miR-181b-5p, hsa-miR-4804-3p, hsa-miR-509-3-5p, hsa-miR-30a-3p, hsa-miR-4261, hsa-miR-33b-5p, hsa-miR-6766-3p,
hsa-miR-34c-3p, hsa-miR-5681b, hsa-miR-1296-3p, hsa-miR-519d-3p, hsa-miR-495-3p, hsa-miR-4500, hsa-miR-7107-3p, hsa-let-7c-3p, hsa-miR-26a-5p, hsa-miR-20b-5p, hsa-miR-17-3p, hsa-miR-3199, hsa-let-7a-5p, hsa-miR-204-5p, hsa-miR-5003-3p, hsa-miR-92a-3p, hsa-miR-98-5p, hsa-miR-509-5p, hsa-miR-218-5p, hsa-miR-16-5p, hsa-miR-365b-5p, hsa-miR-3613-3p, hsa-miR-4782-3p, hsa-miR-30e-3p, hsa-miR-20a-5p,
hsa-miR-125b-5p, hsa-let-7d-5p, hsa-miR-10a-3p, hsa-miR-4775, hsa-miR-15a-5p, hsa-miR-6804-5p, hsa-miR-367-3p, hsa-miR-1304-5p, hsa-miR-19b-1-5p, hsa-let-7a-2-3p, hsa-miR-132-3p, hsa-miR-330-5p, hsa-miR-1271-5p, hsa-miR-1182, hsa-miR-4754, hsa-miR-892b, hsa-miR-3978, hsa-miR-222-5p, hsa-miR-370-3p, hsa-miR-6869-5p, hsa-miR-23b-3p, hsa-miR-760, hsa-miR-6830-3p, hsa-miR-4262, hsa-miR-183-5p,
hsa-miR-4796-3p, hsa-miR-6760-5p, hsa-miR-4418, hsa-miR-92b-3p, hsa-miR-328-5p, hsa-miR-32-5p, hsa-miR-648, hsa-miR-2052, hsa-miR-548ah-3p, hsa-miR-181c-5p, hsa-miR-629-3p, hsa-miR-6774-5p, hsa-miR-93-5p, hsa-miR-365a-5p, hsa-miR-106a-5p, hsa-miR-193a-3p, hsa-miR-19b-2-5p, hsa-miR-140-3p, hsa-miR-196a-5p, hsa-miR-1178-5p, hsa-let-7e-5p, hsa-miR-3143, hsa-miR-6753-3p, hsa-miR-4257, hsa-miR-6824-3p,
hsa-miR-759, hsa-miR-1252-3p, hsa-miR-16-1-3p, hsa-miR-4779, hsa-miR-30d-3p, hsa-miR-154-5p, hsa-miR-493-5p, hsa-miR-202-3p, hsa-miR-4328, hsa-miR-491-5p, hsa-miR-8052, hsa-miR-548am-3p
